Gene set: BL1858 (TRIP6)
Species: Homo sapiens
Database: Harmonizome dataset NURSA Protein Complexes
Set type: protein complex
Association: protein-protein complex associations by identification of protein in complex recovered using IP-MS
Measurement: protein complex by immuno-precipitation followed by mass spectrometry

Genes (164):
RAD50, PAPSS2, ACTG1, GTF2IRD1, SCYL2, MTA2, RRM2, GTF2I, CNOT3, SCAF4, SCAF8, H2AC25, PCBP2, HNRNPK, RPL11, CSTF2, KPNA2, PLOD1, HSP90AB1, VPS52, DYNC1H1, HSPB1, NUP153, RCOR1, PRCC,
GOLGA2, ALDH18A1, RANGAP1, SRRM2, SMARCA4, LMNA, HSPA9, CLASP1, ELF2, PRDX1, NCOR1, YEATS2, GATAD2B, LMO7, GNL3L, FIP1L1, USO1, GIGYF2, LIMD1, GTF3C2, RFX5, HSPA1L, PAXIP1, LPP, TUBB,
RBM14, COPZ1, TUBB4B, RFC4, COPB1, HCFC1, EPRS1, PUM1, GTPBP1, EWSR1, MAGED2, DDX5, CLASP2, PHF8, EFTUD2, EEF1A1, DNM2, HNRNPF, CCT8, XPO1, MATR3, NELFCD, GATAD2A, EIF4G1, HLTF,
PTBP1, ADNP, HSPA5, HMGA1, HNRNPR, RNF146, SMC3, TRIM28, PATL1, SP1, KDM1A, HSPD1, PUF60, MSH6, PDLIM5, HSP90AA1, MRE11, TUBB3, HNRNPUL2, RAVER1, OSBPL3, IQGAP1, CNOT2, AJUBA, SHC1,
H2BC21, HNRNPM, HNRNPU, UBAP2L, RXRB, ZNF148, CTTN, DYNC1LI1, TPR, HIRA, CNOT12, RFC1, RFC3, HSPA8, BTBD2, RACGAP1, PDCD6IP, CCT4, CKAP5, DDX52, FOXP1, EIF2B4, DDX3X, SMARCC2, CCAR1,
KPNB1, CNOT1, PMS2, NDRG1, UBL4A, NFATC2IP, ARHGEF2, WASF2, TPX2, PDS5A, DDX17, QKI, WIZ, NELFA, TUBGCP2, GTF3C3, RIF1, EEF1G, SMC1A, PSMD5, NUMA1, GCN1, VIM, RANBP2, SYMPK,
ETS2, UBA1, HNRNPA1, ENAH, HSPA6, HSPA1B, ETFA, SNRPD3, ACTL6A, COPG1, TRIP6, AIP, HUWE1, RUVBL1
